# aristolochic

Organism: Homo sapiens
Source: Harmonizome dataset GeneRIF Biological Term Annotations
Set type: biological term
Association: gene-biological term associations from literature-supported statements describing functions of genes
Measurement: association by literature curation

Genes (10):
CYP1B1 GSTT1 TP53 MIR192 CYP1A2 CYP1A1 GSTM1 FABP1 GLUD1 ALB
